positive regulation of endoplasmic reticulum stress-induced intrinsic apoptotic signaling pathway
Danio rerio, Gene Ontology annotations

Any process that activates or increases the frequency, rate or extent of an endoplasmic reticulum stress-induced intrinsic apoptotic signaling pathway.

Identifier: GO:1902237
Synonyms: positive regulation of apoptosis in response to ER stress; positive regulation of apoptosis triggered by ER stress; positive regulation of endoplasmic reticulum stress-induced apoptosis; positive regulation of ER stress-induced apoptosis; positive regulation of intrinsic apoptotic signaling pathway in response to endoplasmic reticulum stress; positive regulation of intrinsic apoptotic signaling pathway induced by endoplasmic reticulum stress
Parent terms: is a regulation of endoplasmic reticulum stress-induced intrinsic apoptotic signaling pathway; is a positive regulation of response to endoplasmic reticulum stress; is a positive regulation of intrinsic apoptotic signaling pathway
Regulates: positively regulates intrinsic apoptotic signaling pathway in response to endoplasmic reticulum stress
Aspect: biological process
Evidence codes: IBA biological aspect of ancestor

Genes annotated directly (2):
- nck1a (NCK adaptor protein 1a): involved in, IBA
- nck1b (NCK adaptor protein 1b): involved in, IBA
